ACAP3 (Homo sapiens): relations recorded in MSigDB transcription factor motif sets

ACAP3 has its expression controlled by ARNT; ATF3; ETS2; MAX; MYC.